GO term: clathrin-dependent endocytosis of virus by host cell
Species: Canis lupus familiaris
Database: Gene Ontology annotations
Description: Any clathrin-mediated endocytosis that is involved in the uptake of a virus into a host cell. Begins by invagination of a specific region of the host cell plasma membrane around the bound virus to form a clathrin-coated pit, which then pinches off to form a clathrin-coated endocytic vesicle containing the virus.
Identifier: GO:0075512
Synonyms: clathrin-mediated endocytosis of virus by host cell; viral penetration via clathrin-mediated endocytosis
Parent terms: is a receptor-mediated endocytosis of virus by host cell; is a clathrin-dependent endocytosis
Aspect: biological process
Evidence codes: IBA biological aspect of ancestor; IEA electronic annotation

Genes annotated directly (1):
- SIGLEC1 (sialic acid binding Ig like lectin 1): involved in, IBA; IEA
